Organism: Dictyostelium discoideum
Source: Gene Ontology annotations
Aspect: molecular function
Evidence codes: IBA biological aspect of ancestor; IC inferred by curator; IEA electronic annotation; ISS sequence or structural similarity

Genes annotated directly (2):
- ogdh (2-oxoglutarate dehydrogenase, E1 subunit): enables, IEA; ISS; IBA
- odhA (2-oxoglutarate dehydrogenase E1 component): enables, IC

GO term: oxoglutarate dehydrogenase (succinyl-transferring) activity
Catalysis of the reaction: N(6)-[(R)-lipoyl]-L-lysyl-[dihydrolipoyllysine-residue succinyltransferase] + 2-oxoglutarate + H+ = N(6)-[(R)-S(8)-succinyldihydrolipoyl]-L-lysyl-[dihydrolipoyllysine-residue succinyltransferase] + CO2.
Identifier: GO:0004591
Synonyms: oxoglutarate dehydrogenase (lipoamide) activity
Parent terms: is a oxidoreductase activity, acting on the aldehyde or oxo group of donors, disulfide as acceptor
